# Lung Neuroendocrine Cell Lung CL:1000223

Organism: Mus musculus
Source: Enrichr library Tabula Muris
Set type: marker genes of a cell type
Resource: https://tabula-muris.ds.czbiohub.org/

Genes (81):
Actl6b Ascl1 Atcay C1ql1 Cacna1h Calca Calcb Cartpt Casr Cdh22 Cdk5r2 Ces5a Cib3 Cldn6 Cldn9 Clstn3 Cnpy1 Cst6 Ctnna2 Dab1 Dll3 Dmrt3 Elavl4 Ffar2 Fgf13
Fgf5 Fmn2 Frmpd3 Fut1 Gabrb3 Gad1 Gdap1l1 Gpr142 Grin1 Hcn1 Hcn3 Hcn4 Hrh3 Igsf1 Insm1 Insrr Jph1 Kcnc1 Kcnip1 Kcnip2 Kcnk10 Lhfpl5 Lrfn5 Ly6h Myt1
Nefh Nefm Pcsk1 Pirt Pnoc Pou3f4 Prok2 Prss37 Prss41 Rab3b Rbm24 Rundc3a Shd Slc35d3 Slc35f3 Snph Sox1 Spock3 Srrm3 Stmn3 Syt1 Tbx15 Tceal6 Tcerg1l Tmem117
Tph1 Unc80 Vgf Wee2 Wnt3 Zcchc12
